DNAJC15 (Homo sapiens): relations recorded in curated interaction databases

DNAJC15 interacts with ABCB7 (BioGRID) [PMID 33957083]; ACAD9 (BioGRID) [PMID 33957083]; AFG3L2 (BioGRID) [PMID 33957083]; ANP32B (BioGRID) [PMID 33957083]; ATAD3A (BioGRID) [PMID 33957083]; ATPAF1 (BioGRID) [PMID 33957083]; BCS1L (BioGRID) [PMID 33957083]; BRAF (BioGRID) [PMID 27034005]; C1QBP (BioGRID) [PMID 33957083]; CAND2 (BioGRID) [PMID 33957083]; CLPX (BioGRID) [PMID 33957083]; CMAS (BioGRID) [PMID 33957083]; COQ5 (BioGRID) [PMID 33957083]; COX4I1 (BioGRID) [PMID 33957083]; DAP3 (BioGRID) [PMID 33957083]; DCAF8 (BioGRID) [PMID 33957083]; DHX9 (BioGRID) [PMID 33957083]; DICER1 (BioGRID) [PMID 33957083]; DLAT (BioGRID) [PMID 33957083]; DLST (BioGRID) [PMID 33957083]; DNMT1 (BioGRID) [PMID 33957083]; ECHS1 (BioGRID) [PMID 33957083]; ECSIT (BioGRID) [PMID 33957083]; EFTUD2 (BioGRID) [PMID 28515276]; EIF6 (BioGRID) [PMID 33957083].
DNAJC15 interacts with ELAC2 (BioGRID) [PMID 33957083]; ELAVL1 (BioGRID) [PMID 19322201]; ETFA (BioGRID) [PMID 33957083]; FAM204A (BioGRID) [PMID 33957083]; FAM9B (IntAct/BioGRID) [PMID 25416956]; FOXA1 (BioGRID) [PMID 30572598]; GAPDHS (BioGRID) [PMID 33961781]; GLS (BioGRID) [PMID 33957083]; GRPEL1 (IntAct) [PMID 23263864]; GRSF1 (BioGRID) [PMID 33957083]; HADHA (BioGRID) [PMID 33957083]; HAX1 (BioGRID) [PMID 33957083]; HSD17B10 (BioGRID) [PMID 33957083]; HSPA9 (IntAct) [PMID 23263864]; IARS2 (BioGRID) [PMID 33957083]; IPO7 (BioGRID) [PMID 33957083]; KGD4 (BioGRID) [PMID 33957083]; KIAA1549 (BioGRID) [PMID 27034005]; LETM1 (BioGRID) [PMID 33957083]; LGALS3BP (BioGRID) [PMID 33957083]; LRPPRC (BioGRID) [PMID 33957083]; LRRC1 (BioGRID) [PMID 33957083]; LRRC47 (BioGRID) [PMID 33957083]; LSG1 (BioGRID) [PMID 33957083]; MMAB (BioGRID) [PMID 33957083].
DNAJC15 interacts with MOGS (BioGRID) [PMID 33957083]; MRPL1 (BioGRID) [PMID 33957083]; MRPL12 (BioGRID) [PMID 33957083]; MRPL13 (BioGRID) [PMID 33957083]; MRPL15 (BioGRID) [PMID 33957083]; MRPL17 (BioGRID) [PMID 33957083]; MRPL19 (BioGRID) [PMID 33957083]; MRPL20 (BioGRID) [PMID 33957083]; MRPL21 (BioGRID) [PMID 33957083]; MRPL22 (BioGRID) [PMID 33957083]; MRPL23 (BioGRID) [PMID 33957083]; MRPL24 (BioGRID) [PMID 33957083]; MRPL28 (BioGRID) [PMID 33957083]; MRPL37 (BioGRID) [PMID 33957083]; MRPL39 (BioGRID) [PMID 33957083]; MRPL4 (BioGRID) [PMID 33957083]; MRPL41 (BioGRID) [PMID 33957083]; MRPL43 (BioGRID) [PMID 33957083]; MRPL44 (BioGRID) [PMID 33957083]; MRPL45 (BioGRID) [PMID 33957083]; MRPL47 (BioGRID) [PMID 33957083]; MRPL48 (BioGRID) [PMID 33957083]; MRPL49 (BioGRID) [PMID 33957083]; MRPL50 (BioGRID) [PMID 33957083]; MRPL58 (BioGRID) [PMID 33957083].
DNAJC15 interacts with MRPL9 (BioGRID) [PMID 33957083]; MRPS10 (BioGRID) [PMID 33957083]; MRPS14 (BioGRID) [PMID 33957083]; MRPS17 (BioGRID) [PMID 33957083]; MRPS18B (BioGRID) [PMID 33957083]; MRPS2 (BioGRID) [PMID 33957083]; MRPS22 (BioGRID) [PMID 33957083]; MRPS23 (BioGRID) [PMID 33957083]; MRPS25 (BioGRID) [PMID 33957083]; MRPS26 (BioGRID) [PMID 33957083]; MRPS27 (BioGRID) [PMID 33957083]; MRPS28 (BioGRID) [PMID 33957083]; MRPS31 (BioGRID) [PMID 33957083]; MRPS34 (BioGRID) [PMID 33957083]; MRPS35 (BioGRID) [PMID 33957083]; MRPS5 (BioGRID) [PMID 33957083]; MRPS7 (BioGRID) [PMID 33957083]; MRPS9 (BioGRID) [PMID 33957083]; MTNAP1 (BioGRID) [PMID 33957083]; NCL (BioGRID) [PMID 33957083]; NDUFA12 (BioGRID) [PMID 33957083]; NDUFA2 (BioGRID) [PMID 33957083]; NDUFA5 (BioGRID) [PMID 33957083]; NDUFA7 (BioGRID) [PMID 33957083]; NDUFA9 (BioGRID) [PMID 33957083].
DNAJC15 interacts with NDUFAF1 (BioGRID) [PMID 33957083]; NDUFAF2 (BioGRID) [PMID 33957083]; NDUFAF3 (BioGRID) [PMID 33957083]; NDUFAF4 (BioGRID) [PMID 33957083]; NDUFB10 (BioGRID) [PMID 33957083]; NDUFS1 (BioGRID) [PMID 33957083]; NDUFS2 (BioGRID) [PMID 33957083]; NDUFS3 (BioGRID) [PMID 33957083]; NDUFS6 (BioGRID) [PMID 33957083]; NDUFS7 (BioGRID) [PMID 33957083]; NDUFS8 (BioGRID) [PMID 33957083]; NDUFV1 (BioGRID) [PMID 33957083]; NDUFV2 (BioGRID) [PMID 33957083]; NDUFV3 (BioGRID) [PMID 33957083]; NFS1 (BioGRID) [PMID 33957083]; NME4 (BioGRID) [PMID 33957083]; NSF (BioGRID) [PMID 33957083]; OGDH (BioGRID) [PMID 33957083]; OXA1L (BioGRID) [PMID 33957083]; PAM16 (IntAct/BioGRID) [PMID 23263864, 33957083, 33961781]; PDE12 (BioGRID) [PMID 33957083]; PHB1 (BioGRID) [PMID 33957083]; PHB2 (BioGRID) [PMID 33957083]; PJA2 (BioGRID) [PMID 33957083]; PNPLA8 (BioGRID) [PMID 33957083].
DNAJC15 interacts with PPM1G (BioGRID) [PMID 33957083]; PTCD3 (BioGRID) [PMID 33957083]; PTPMT1 (BioGRID) [PMID 33957083]; PYCR1 (BioGRID) [PMID 33957083]; PYCR2 (BioGRID) [PMID 33957083]; RCN2 (BioGRID) [PMID 33957083]; RPL13A (BioGRID) [PMID 33957083]; RPL15 (BioGRID) [PMID 33957083]; RPL17 (BioGRID) [PMID 33957083]; RPL18 (BioGRID) [PMID 33957083]; RPL27 (BioGRID) [PMID 33957083]; RPL3 (BioGRID) [PMID 33957083]; RPL36 (BioGRID) [PMID 33957083]; RPL4 (BioGRID) [PMID 33957083]; RPL5 (BioGRID) [PMID 33957083]; RPL6 (BioGRID) [PMID 33957083]; RPL7 (BioGRID) [PMID 33957083]; RPL7A (BioGRID) [PMID 33957083]; RPL8 (BioGRID) [PMID 33957083]; RPLP0 (BioGRID) [PMID 33957083]; RPLP2 (BioGRID) [PMID 33957083]; RPS12 (BioGRID) [PMID 33957083]; RRP1 (BioGRID) [PMID 33957083]; SDHA (BioGRID) [PMID 33957083]; SDHB (BioGRID) [PMID 33957083].
DNAJC15 interacts with SHMT2 (BioGRID) [PMID 33957083]; SIAH1 (IntAct/BioGRID) [PMID 25416956]; SLC16A1 (BioGRID) [PMID 33957083]; SLC30A9 (BioGRID) [PMID 33957083]; SLC39A4 (BioGRID) [PMID 33961781]; STOML2 (BioGRID) [PMID 33957083]; TACO1 (BioGRID) [PMID 33957083]; THEM4 (BioGRID) [PMID 33957083]; TIMM17A (IntAct/BioGRID) [PMID 23263864]; TIMM17B (IntAct/BioGRID) [PMID 23263864]; TIMM44 (BioGRID) [PMID 33957083]; TIMMDC1 (BioGRID) [PMID 33957083]; TNPO1 (BioGRID) [PMID 33957083]; TRMT10C (BioGRID) [PMID 33957083]; VAPB (BioGRID) [PMID 33957083]; VWA8 (BioGRID) [PMID 33957083]; YME1L1 (BioGRID) [PMID 33957083].
DNAJC15 is in a complex with DNAJC19 (IntAct) [PMID 10339406, 14681455, 32074073]; GRPEL1 (IntAct) [PMID 10339406, 14681455, 32074073]; GRPEL2 (IntAct) [PMID 10339406, 14681455, 32074073]; HSPA9 (IntAct) [PMID 10339406, 14681455, 32074073]; PAM16 (IntAct) [PMID 10339406, 14681455, 32074073]; ROMO1 (IntAct) [PMID 10339406, 14681455, 32074073]; TIMM17A (IntAct) [PMID 10339406, 14681455, 32074073]; TIMM17B (IntAct) [PMID 10339406, 14681455, 32074073]; TIMM21 (IntAct) [PMID 10339406, 14681455, 32074073]; TIMM23 (IntAct) [PMID 10339406, 14681455, 32074073]; TIMM44 (IntAct) [PMID 10339406, 14681455, 32074073]; TIMM50 (IntAct) [PMID 10339406, 14681455, 32074073].